pattern specification process
Danio rerio, Gene Ontology annotations

Any developmental process that results in the creation of defined areas or spaces within an organism to which cells respond and eventually are instructed to differentiate.

Identifier: GO:0007389
Parent terms: is a multicellular organismal process; part of multicellular organism development
Child terms with annotated genes: regionalization (440); segment specification (10); axis specification (52); specification of symmetry (225); embryonic pattern specification (53); cell fate commitment involved in pattern specification (9); intracellular mRNA localization involved in pattern specification process (1); neural plate pattern specification (13); specification of axis polarity (2)
Aspect: biological process
Further genes annotated only to more specific terms: 437
Evidence codes: IBA biological aspect of ancestor; IEA electronic annotation; IEP expression pattern; ISS sequence or structural similarity; NAS non-traceable author statement

Genes annotated directly (3):
- lhx1a (LIM homeobox 1a): involved in, ISS
- eve1 (even-skipped-like1): acts upstream of or within, IEP PMID:7905819
- fgf8b (fibroblast growth factor 8b): involved in, NAS PMID:11091072

Genes annotated directly: involved in, IEA (5):
rfng chrd mfng dla shha

Genes annotated directly: involved in, IBA (8):
- acvr2bb (activin A receptor type 2Bb)
- apc (APC regulator of WNT signaling pathway)
- apc2 (APC regulator of WNT signaling pathway 2)
- cramp1 (cramped chromatin regulator 1)
- osr1 (odd-skipped related transcription factor 1)
- osr2 (odd-skipped related transciption factor 2)
- smo (smoothened, frizzled class receptor)
- tbx5a (T-box transcription factor 5a)
